GO term: synaptic vesicle recycling via endosome
Species: Homo sapiens
Database: Gene Ontology annotations
Description: Synaptic vesicle recycling where vesicles endocytosed via clathrin-coated pits re-acidify and refill with neurotransmitters after passing through an endosomal intermediate.
Identifier: GO:0036466
Synonyms: recycling endosome localization within postsynapse
Parent terms: is a synaptic vesicle recycling; is a intracellular transport; part of synaptic vesicle endosomal processing
Child terms with annotated genes: synaptic vesicle budding from endosome (3); clathrin-dependent synaptic vesicle endocytosis (2)
Aspect: biological process
Evidence codes: IBA biological aspect of ancestor

Genes annotated directly (1):
- BLOC1S6 (biogenesis of lysosomal organelles complex 1 subunit 6): involved in, IBA

Further genes annotated to more specific terms (5):
AP1G1, AP3D1, ITSN2, BTBD8, ITSN1
